Disease: Acute promyelocytic leukemia
Species: Homo sapiens
Database: Orphanet rare diseases and associated genes
Description: An aggressive form of acute myeloid leukemia (AML), characterized by arrest of leukocyte differentiation at the promyelocyte stage, due to a specific chromosomal translocation t(15;17) in myeloid cells, and manifests with easy bruising, hemorrhagic diathesis and fatigue.
Identifier: ORPHA:520
Parent terms: is a Acute myeloid leukemia with recurrent genetic anomaly

Associated genes (13):
- STAT3 (signal transducer and activator of transcription 3): part of a fusion gene, PMID:29237593
- NUMA1 (nuclear mitotic apparatus protein 1): part of a fusion gene, PMID:9288109
- PRKAR1A (protein kinase cAMP-dependent type I regulatory subunit alpha): part of a fusion gene, PMID:17712046
- IRF2BP2 (interferon regulatory factor 2 binding protein 2): part of a fusion gene, PMID:25583766 PMID:27193600
- BCOR (BCL6 corepressor): part of a fusion gene, PMID:20807888 PMID:25790901
- ZBTB16 (zinc finger and BTB domain containing 16): part of a fusion gene, PMID:8387545 PMID:10942371
- PML (PML nuclear body scaffold): part of a fusion gene, PMID:10942371
- NPM1 (nucleophosmin 1): part of a fusion gene
- STAT5B (signal transducer and activator of transcription 5B): part of a fusion gene, PMID:18221386
- RARA (retinoic acid receptor alpha): part of a fusion gene, PMID:10942371
- NABP1 (nucleic acid binding protein 1): part of a fusion gene, PMID:23287866
- TBL1XR1 (TBL1X/Y related 1): part of a fusion gene, PMID:24782508
- FIP1L1 (factor interacting with PAPOLA and CPSF1): part of a fusion gene, PMID:18603554
